# dolichyl diphosphate biosynthetic process

Organism: Rattus norvegicus
Source: Gene Ontology annotations
Aspect: biological process
Evidence codes: IEA electronic annotation; ISO sequence orthology

The chemical reactions and pathways resulting in the formation of dolichyl diphosphate, a diphosphorylated dolichol derivative.

Genes annotated directly (2):
- Dhdds (dehydrodolichyl diphosphate synthase subunit): involved in, IEA; ISO
- Nus1 (NUS1 dehydrodolichyl diphosphate synthase subunit): involved in, IEA; ISO

Identifier: GO:0006489
Synonyms: dolichyl diphosphate anabolism; dolichyl diphosphate biosynthesis; dolichyl diphosphate formation; dolichyl diphosphate synthesis
Parent terms: is a phospholipid biosynthetic process; part of dolichol-linked oligosaccharide biosynthetic process
